Organism: Homo sapiens
Source: Harmonizome dataset DisGeNET Gene-Phenotype Associations
Set type: phenotype
Association: gene-phenotype associations curated from genetic association studies
Measurement: genetic association by data aggregation from genome-wide association and other genetic association studies

Genes (30):
- ABCG5 (ATP binding cassette subfamily G member 5)
- ABCG8 (ATP binding cassette subfamily G member 8)
- APOB (apolipoprotein B)
- ATP5F1D (ATP synthase F1 subunit delta)
- CRELD1 (CRELD disulfide isomerase 1)
- FBN1 (fibrillin 1)
- GATA4 (GATA binding protein 4)
- GATA5 (GATA binding protein 5)
- GATA6 (GATA binding protein 6)
- GNPTAB (N-acetylglucosamine-1-phosphate transferase subunits alpha and beta)
- KCNQ1 (potassium voltage-gated channel subfamily Q member 1)
- KIDINS220 (kinase D interacting substrate 220)
- LDLR (low density lipoprotein receptor)
- LDLRAP1 (low density lipoprotein receptor adaptor protein 1)
- MYH7 (myosin heavy chain 7)
- NKX2-5 (NK2 homeobox 5)
- NOTCH1 (notch receptor 1)
- NR2F2 (nuclear receptor subfamily 2 group F member 2)
- PCSK9 (proprotein convertase subtilisin/kexin type 9)
- PLA2G6 (phospholipase A2 group VI)
- PRKAR1A (protein kinase cAMP-dependent type I regulatory subunit alpha)
- PTPN11 (protein tyrosine phosphatase non-receptor type 11)
- PYROXD1 (pyridine nucleotide-disulphide oxidoreductase domain 1)
- RBBP8 (RB binding protein 8, endonuclease)
- SALL4 (spalt like transcription factor 4)
- SDHD (succinate dehydrogenase complex subunit D)
- SMAD6 (SMAD family member 6)
- TRIM8 (tripartite motif containing 8)
- TRPS1 (transcriptional repressor GATA binding 1)
- TTN (titin)

Gene list: Heart Murmur
Link: https://www.disgenet.org/browser/0/1/0/C0018808
